Organism: Mus musculus
Source: miEAA, GO Annotations indirect mature

microRNAs (11):
mmu-let-7d-5p, mmu-miR-124-3p, mmu-miR-1a-3p, mmu-miR-206-3p, mmu-miR-30a-5p, mmu-miR-30d-5p, mmu-miR-34b-5p, mmu-miR-381-3p, mmu-miR-452-5p, mmu-miR-495-3p, mmu-miR-5101

microRNA set: retrograde trans-synaptic signaling by neuropeptide, modulating synaptic transmission (GO:0099083)
